GO term: phospholipase D activator activity
Species: Sus scrofa
Database: Gene Ontology annotations
Description: Binds to and increases the activity of the enzyme phospholipase D.
Identifier: GO:1990583
Parent terms: is a phospholipase activator activity
Aspect: molecular function
Evidence codes: IEA electronic annotation

Genes annotated directly (2):
- ARF4 (ADP ribosylation factor 4): enables, IEA
- ARL1 (ADP ribosylation factor like GTPase 1): enables, IEA
